Organism: Homo sapiens
Source: Gene Ontology annotations
Aspect: molecular function
Evidence codes: IEA electronic annotation; IMP mutant phenotype; TAS traceable author statement

Genes annotated directly (3):
- SLC30A1 (solute carrier family 30 member 1): enables, IMP PMID:38669333; IEA
- SLC8A3 (solute carrier family 8 member A3): enables, IEA
- SLC8B1 (solute carrier family 8 member B1): enables, TAS

Further genes annotated to more specific terms (11):
- GHITM (growth hormone inducible transmembrane protein)
- LETM1 (leucine zipper and EF-hand containing transmembrane protein 1)
- SLC24A1 (solute carrier family 24 member 1)
- SLC24A2 (solute carrier family 24 member 2)
- SLC24A3 (solute carrier family 24 member 3)
- SLC24A4 (solute carrier family 24 member 4)
- SLC24A5 (solute carrier family 24 member 5)
- SLC30A10 (solute carrier family 30 member 10)
- SLC8A1 (solute carrier family 8 member A1)
- SLC8A2 (solute carrier family 8 member A2)
- TMEM65 (transmembrane protein 65)

GO term: calcium:monoatomic cation antiporter activity
Enables the transfer of a solute or solutes from one side of a membrane to the other according to the reaction: Ca2+(in) + cation(out) = Ca2+(out) + cation(in).
Identifier: GO:0015368
Parent terms: is a calcium ion transmembrane transporter activity; is a metal cation:monoatomic cation antiporter activity
Child terms with annotated genes: calcium:sodium antiporter activity (10); calcium:proton antiporter activity (2); calcium:manganese antiporter activity (1); calcium:monoatomic cation antiporter activity involved in regulation of postsynaptic cytosolic calcium ion concentration (2)
